Relations of Homo sapiens SNCG in curated interaction databases, through Pathway Commons

SNCG interacts with ADRB2 (BioGRID) [PMID 24561123]; AHCYL1 (BioGRID) [PMID 22939629]; BUB1B (BioGRID/HPRD) [PMID 14576821]; CEP41 (BioGRID) [PMID 35831314]; CIDEB (BioGRID) [PMID 33961781]; DCAF15 (BioGRID) [PMID 31452512]; DDX5 (IntAct) [PMID 17353931]; DYNLL1 (IntAct/BioGRID) [PMID 17353931]; EXT2 (IntAct/BioGRID) [PMID 17353931]; FABP4 (IntAct/BioGRID) [PMID 17353931]; FAM90A16 (IntAct) [PMID 17353931]; FAM90A17 (IntAct) [PMID 17353931]; FLOT2 (IntAct) [PMID 25229320]; FUBP1 (IntAct/BioGRID) [PMID 17353931]; GPR173 (BioGRID) [PMID 33961781]; GRK1 (BioGRID) [PMID 10852916]; GRK5 (BioGRID/HPRD) [PMID 10852916]; GRK6 (BioGRID) [PMID 10852916]; HNF4A (IntAct/BioGRID) [PMID 17353931]; ILF3 (BioGRID) [PMID 22939629]; JPT1 (BioGRID) [PMID 26344197]; MAPK1 (BioGRID/HPRD) [PMID 12121974]; MAPK3 (BioGRID/HPRD) [PMID 12121974]; MAPK8 (BioGRID/HPRD) [PMID 12121974]; MAPT (IntAct) [PMID 35063084].
SNCG interacts with MCM3 (IntAct/BioGRID) [PMID 17353931]; MSN (IntAct) [PMID 17353931]; PCBP1 (BioGRID) [PMID 26344801]; POT1 (IntAct/BioGRID) [PMID 21044950]; POU4F3 (BioGRID) [PMID 33961781]; SEMA4B (BioGRID) [PMID 35831314]; SIRT5 (BioGRID) [PMID 33961781]; SLC6A4 (BioGRID) [PMID 19429025]; SNCA (BioGRID) [PMID 36634849]; SNRPN (IntAct) [PMID 17353931]; SULT1A1 (BioGRID) [PMID 22939629]; TERF1 (IntAct/BioGRID) [PMID 21044950]; TERF2IP (IntAct/BioGRID) [PMID 21044950]; TIMP2 (IntAct/BioGRID) [PMID 17353931]; TUFM (BioGRID) [PMID 22939629]; UBA2 (BioGRID) [PMID 22939629]; WIF1 (BioGRID) [PMID 33961781]; ZNRD2 (BioGRID) [PMID 22939629].